Organism: Homo sapiens
Source: Harmonizome dataset GeneRIF Biological Term Annotations
Set type: biological term
Association: gene-biological term associations from literature-supported statements describing functions of genes
Measurement: association by literature curation

Genes (7):
- HMOX1 (heme oxygenase 1)
- UGT1A1 (UDP glucuronosyltransferase family 1 member A1)
- SLCO1B1 (solute carrier organic anion transporter family member 1B1)
- SLCO1B3 (solute carrier organic anion transporter family member 1B3)
- GSTM1 (glutathione S-transferase mu 1)
- G6PD (glucose-6-phosphate dehydrogenase)
- ABCB1 (ATP binding cassette subfamily B member 1)

Gene set: hyperbilirubinemia
